# Congenital long QT syndrome

Organism: Homo sapiens
Source: DisGeNET, all sources
Class: Disease or Syndrome

Score 0.3 or more (1):
- SCN4B (sodium voltage-gated channel beta subunit 4)

Score 0.1 to 0.3 (5):
KCNH2 KCNQ1 SCN5A KCNE1 KCNQ1OT1

Score below 0.1, mostly text-mined (24):
- CAV3 (caveolin 3)
- KCNE2 (potassium voltage-gated channel subfamily E regulatory subunit 2)
- NOS1AP (nitric oxide synthase 1 adaptor protein)
- KCNA4 (potassium voltage-gated channel subfamily A member 4)
- KCNA5 (potassium voltage-gated channel subfamily A member 5)
- KCNK3 (potassium two pore domain channel subfamily K member 3)
- ATP2B4 (ATPase plasma membrane Ca2+ transporting 4)
- CACNA1C (calcium voltage-gated channel subunit alpha1 C)
- CALM1 (calmodulin 1)
- CALM2 (calmodulin 2)
- ATN1 (atrophin 1)
- EDA (ectodysplasin A)
- ERBB2 (erb-b2 receptor tyrosine kinase 2)
- GOLGA2 (golgin A2)
- HARS1 (histidyl-tRNA synthetase 1)
- SCD (stearoyl-CoA desaturase)
- SRSF5 (serine and arginine rich splicing factor 5)
- SGK1 (serum/glucocorticoid regulated kinase 1)
- SNTA1 (syntrophin alpha 1)
- RWS (Ragweed sensitivity)
- HGS (hepatocyte growth factor-regulated tyrosine kinase substrate)
- HAND2 (heart and neural crest derivatives expressed 2)
- AKAP9 (A-kinase anchoring protein 9)
- GJB6 (gap junction protein beta 6)

UMLS: C1141890
